Set: anterior/posterior axis specification
Species: Homo sapiens
Database: Harmonizome dataset GO Biological Process Annotations 2023
Description: The establishment, maintenance and elaboration of the anterior/posterior axis. The anterior-posterior axis is defined by a line that runs from the head or mouth of an organism to the tail or opposite end of the organism. (Gene Ontology, GO_0009948)
Link: http://amigo.geneontology.org/amigo/term/GO_0009948
Set type: biological process
Association: gene-biological process associations from curated gene annotations
Measurement: association by literature curation

Genes (21):
- CDX1 (caudal type homeobox 1)
- CDX2 (caudal type homeobox 2)
- CDX4 (caudal type homeobox 4)
- CER1 (cerberus 1, DAN family BMP antagonist)
- CRIPTO (cripto, EGF-CFC family member)
- DDIT3 (DNA damage inducible transcript 3)
- FZD5 (frizzled class receptor 5)
- HOXD8 (homeobox D8)
- LHX1 (LIM homeobox 1)
- MESP1 (mesoderm posterior bHLH transcription factor 1)
- MESP2 (mesoderm posterior bHLH transcription factor 2)
- RIPPLY1 (ripply transcriptional repressor 1)
- RIPPLY2 (ripply transcriptional repressor 2)
- SHH (sonic hedgehog signaling molecule)
- SIX2 (SIX homeobox 2)
- SKI (SKI proto-oncogene)
- TASOR (transcription activation suppressor)
- TBX3 (T-box transcription factor 3)
- TBXT (T-box transcription factor T)
- WLS (Wnt ligand secretion mediator)
- WNT8A (Wnt family member 8A)
